Disease: hypogonadotropic hypogonadism 22 with or without anosmia
Species: Rattus norvegicus
Database: Rat Genome Database disease ontology annotations
Description: A hypogonadotropic hypogonadism that has material basis in homozygous mutation in the FEZF1 gene on chromosome 7q31.
Identifier: DOID:0090081
Synonyms: FEZF1-RELATED CONDITION; HH22
Parent terms: is a autosomal recessive disease; is a hypogonadotropic hypogonadism; is a Olfaction Disorders
Evidence codes: ISO sequence orthology

Genes annotated directly (1):
- Fezf1 (Fez family zinc finger 1): ISO from OMIM; ISO from ClinVar PMID:25741868
